Gene set: Complement system
Species: Homo sapiens
Database: Harmonizome dataset WikiPathways Pathways 2024
Link: https://www.wikipathways.org/pathways/WP2806.html
Set type: pathway
Association: protein-pathway associations from curated pathways
Measurement: association by literature curation

Genes (95):
- ADIPOQ (adiponectin, C1Q and collagen domain containing)
- ADM (adrenomedullin)
- ALB (albumin)
- APCS (amyloid P component, serum)
- APOA1 (apolipoprotein A1)
- ARRB2 (arrestin beta 2)
- C1QBP (complement C1q binding protein)
- C1S (complement C1s)
- C2 (complement C2)
- C3 (complement C3)
- C3AR1 (complement C3a receptor 1)
- C4A (complement C4A (Chido/Rodgers blood group))
- C4BPA (complement component 4 binding protein alpha)
- C5 (complement C5)
- C5AR1 (complement C5a receptor 1)
- C5AR2 (complement C5a receptor 2)
- C6 (complement C6)
- C7 (complement C7)
- C8A (complement C8 alpha chain)
- C9 (complement C9)
- CALR (calreticulin)
- CD19 (CD19 molecule)
- CD40 (CD40 molecule)
- CD46 (CD46 molecule)
- CD55 (CD55 molecule (Cromer blood group))
- CD59 (CD59 molecule (CD59 blood group))
- CD93 (CD93 molecule)
- CFB (complement factor B)
- CFD (complement factor D)
- CFH (complement factor H)
- CFHR2 (complement factor H related 2)
- CFHR4 (complement factor H related 4)
- CFI (complement factor I)
- CFP (complement factor properdin)
- CLEC4M (C-type lectin domain family 4 member M)
- CPN1 (carboxypeptidase N subunit 1)
- CR1 (complement C3b/C4b receptor 1 (Knops blood group))
- CR2 (complement C3d receptor 2)
- CRP (C-reactive protein)
- CSNK1A1 (casein kinase 1 alpha 1)
- DCN (decorin)
- ELANE (elastase, neutrophil expressed)
- F10 (coagulation factor X)
- F11 (coagulation factor XI)
- F12 (coagulation factor XII)
- F13A1 (coagulation factor XIII A chain)
- FCER2 (Fc epsilon receptor II)
- FCGR3A (Fc gamma receptor IIIa)
- FCN1 (ficolin 1)
- FCN2 (ficolin 2)
- FGA (fibrinogen alpha chain)
- FGB (fibrinogen beta chain)
- FGG (fibrinogen gamma chain)
- FKBP2 (FKBP prolyl isomerase 2)
- FPR1 (formyl peptide receptor 1)
- GNA15 (G protein subunit alpha 15)
- GNAI2 (G protein subunit alpha i2)
- GNAI3 (G protein subunit alpha i3)
- IBSP (integrin binding sialoprotein)
- ICAM1 (intercellular adhesion molecule 1)
- ICAM2 (intercellular adhesion molecule 2)
- ITGA2 (integrin subunit alpha 2)
- ITGA2B (integrin subunit alpha 2b)
- ITGB3 (integrin subunit beta 3)
- KLKB1 (kallikrein B1)
- LAMA5 (laminin subunit alpha 5)
- LAMB1 (laminin subunit beta 1)
- LAMC1 (laminin subunit gamma 1)
- LOC107987478 (cytochrome P450 2D6-like)
- LRP2 (LDL receptor related protein 2)
- MASP1 (MBL associated serine protease 1)
- MASP2 (MBL associated serine protease 2)
- MBL2 (mannose binding lectin 2)
- PLAUR (plasminogen activator, urokinase receptor)
- PLG (plasminogen)
- PRKACA (protein kinase cAMP-activated catalytic subunit alpha)
- PRKCA (protein kinase C alpha)
- PRNP (prion protein (Kanno blood group))
- PROS1 (protein S)
- PTX3 (pentraxin 3)
- RPS19 (ribosomal protein S19)
- SELE (selectin E)
- SELL (selectin L)
- SELP (selectin P)
- SELPLG (selectin P ligand)
- SERPING1 (serpin family G member 1)
- SFTPA1 (surfactant protein A1)
- SFTPA2 (surfactant protein A2)
- SPP1 (secreted phosphoprotein 1)
- THBS1 (thrombospondin 1)
- TLR2 (toll like receptor 2)
- TXN (thioredoxin)
- VSIG4 (V-set and immunoglobulin domain containing 4)
- VTN (vitronectin)
- WAS (WASP actin nucleation promoting factor)
